Organism: Homo sapiens
Source: Rat Genome Database disease ontology annotations
Evidence codes: IAGP association of genotype and phenotype

Genes annotated directly (2):
- ATP6V0A4 (ATPase H+ transporting V0 subunit a4): IAGP from ClinVar; IAGP from ClinVar PMID:25741868; IAGP from ClinVar PMID:28492532
- ATP5F1E (ATP synthase F1 subunit epsilon): IAGP from OMIM

Disease: mitochondrial complex V (ATP synthase) deficiency nuclear type 3
A mitochondrial complex V (ATP synthase) deficiency that has material basis in mutation in the ATP5E gene on chromosome 20q13.
Identifier: DOID:0060332
Synonyms: ATP5F1E-RELATED CONDITION; ATP6V0A4-RELATED CONDITION; DECREASED ACTIVITY OF MITOCHONDRIAL ATP SYNTHASE COMPLEX; MC5DN3; mitochondrial complex V (ATP synthase) deficiency, ATP5E type
Parent terms: is a mitochondrial complex V (ATP synthase) deficiency
